GO term: protein N-acyltransferase activity
Species: Homo sapiens
Database: Gene Ontology annotations
Description: Catalysis of the reaction: an acyl-CoA + L-lysyl-[protein] = N6-acyl-L-lysyl-[protein] + CoA + H+.
Identifier: GO:0140186
Synonyms: protein acyltransferase activity
Parent terms: is a acyltransferase activity, transferring groups other than amino-acyl groups; is a catalytic activity, acting on a protein
Child terms with annotated genes: protein N-acetyltransferase activity (51)
Aspect: molecular function
Evidence codes: IDA direct assay

Genes annotated directly (1):
- KAT2A (lysine acetyltransferase 2A): enables, IDA PMID:39561764

Further genes annotated to more specific terms (50):
TAF1L, MEAF6, TADA2A, NCOA3, JADE1, GTF3C4, KAT14, NAA40, ATAT1, NAT8, TAF1, KAT8, CREBBP, JADE2, NAA11, KAT6A, ESCO2, KAT5, CLOCK, NCOA1, HAT1, NAA20, USP22, KAT7, KAT6B,
NAT8B, NAA50, KAT2B, PHF10, EP300, ATF2, GTF2B, ING4, CDY2A, NAT9, MCM3AP, BRD1, NAA30, BLOC1S1, NAA80, BRPF3, ABHD14B, ING3, TAF10, BRPF1, NAA60, NAA10, TAF9, ESCO1, CDY1
